# subcutaneous panniculitis-like T-cell lymphoma

Organism: Xenopus tropicalis
Source: Alliance of Genome Resources disease annotations
Evidence codes: IEA electronic annotation

A primary cutaneous T-cell non-Hodgkin lymphoma characterized by infiltration of subcutaneous tissue by neoplastic alpha-beta cytotoxic T cells mimicking panniculitis. Homozygous or compound heterozygous mutation in the HAVCR2 gene may contribute to development of this disease, with some evidence of incomplete penetrance.

Associated genes (2):
- LOC100488536 (hepatitis A virus cellular receptor 1 homolog): implicated via orthology, IEA based on HAVCR2 (Hsa)
- LOC101732468 (hepatitis A virus cellular receptor 1 homolog): implicated via orthology, IEA based on HAVCR2 (Hsa)

Identifier: DOID:0070662
Synonyms: HAVCR2-RELATED CONDITION; SPTCL
Parent terms: is a primary cutaneous T-cell non-Hodgkin lymphoma; is a panniculitis
